Organism: Homo sapiens
Source: Harmonizome dataset CTD Gene-Chemical Interactions
Set type: chemical
Association: gene-chemical associations by manual literature curation
Measurement: association by literature curation

Genes (19):
ATF4 ATF6 CAPN1 CAPN2 CASP12 CASP3 CASP7 CASP9 DDIT3 EIF2A EIF2AK3 ERN1 GAPDH HMOX1 HSP90B1 HSPA5 HSPD1 PARP1 XBP1

Gene set: chloroacetic acid
A chlorocarboxylic acid that is acetic acid carrying a 2-chloro substituent. (Chemical Entities of Biological Interest Ontology, CHEBI_27869)
Link: http://ctdbase.org/detail.go?type=chem&acc=C006972
